GO term: globus pallidus development
Species: Homo sapiens
Database: Gene Ontology annotations
Description: The progression of the globus pallidus over time from its initial formation until its mature state. The globus pallidus is one of the basal ganglia involved with control of voluntary movement in the brain.
Identifier: GO:0021759
Synonyms: pallidum development
Parent terms: is a neural nucleus development; part of diencephalon development
Aspect: biological process
Evidence codes: IEA electronic annotation; IMP mutant phenotype

Genes annotated directly (3):
- KCNC1 (potassium voltage-gated channel subfamily C member 1): involved in, IEA
- KCNC2 (potassium voltage-gated channel subfamily C member 2): involved in, IEA
- NKX2-1 (NK2 homeobox 1): involved in, IMP PMID:11854319
